GATA5 (GATA binding protein 5)
Homo sapiens, ChEA3 tissue library, innate immunity

Content: genes co-expressed with the factor in samples of this tissue

Co-expressed genes (300):
FAM186B, GCKR, MICALL1, SPHK1, PRR5, GGN, SLCO4A1, EHD1, NCS1, SMS, RBM17, BATF, NIPAL4, C2orf76, TMEM217, RP11-465B22.3, TRIP10, BCL3, TJP2, CHMP4B, ICAM1, IL10, LIMS2, RP11-626A5.2, ANKLE2,
SMIM3, METTL1, ARID5A, ITPKC, OGFR, SSTR2, FPGS, FSTL3, SLAMF1, ADA, TNIP2, MSC, MMP19, DYRK3, PTGIR, SPSB1, ADORA2A, ADPRS, RHCG, MSANTD3, S100A3, TNFRSF1B, NINJ1, ACOX3, PANX1,
PGM5, KRT8P31, ZNRF1, CYP7B1, PTPN1, SBNO2, C1orf21, TNIP3, ZGPAT, GPR132, WTAP, TMEM63B, LITAF, FLVCR2, TICAM1, RDH14, PIM1, EIF1B, LRRC32, IL7, TNFSF9, CCL4, RELA, PTX3, HLX,
SPATA31E1, IL1RN, TNFAIP8, TNIP1, CHST7, NFKB2, SLC41A2, GADD45G, LY6K, GCGR, LACTB, KRT8P42, MAMLD1, BANP, IL4R, ADIRF, WI2-1896O14.1, ZNRF2, ZNF598, NECTIN2, MOB2, TTC4, PDSS1, SOCS1, SOD2,
STAT4, CAPSL, STAT5A, COL5A3, CD40, OXTR, IL15, PIM3, MAD2L2, ELL, MOB3C, NANS, CEBPD, TMEM185B, ZFYVE28, RP1-228P16.1, GNRH2, IL27, BLACE, CDC42EP2, C11orf96, DLL1, TPRA1, CDK9, TLNRD1,
ARFGAP3, SMOX, AMPD3, CCL3, EPOP, SMAD7, DNAAF1, NOD1, SLC25A28, ZBTB17, HS3ST3B1, FSD1L, OSR2, ARL8B, APOL2, GBP2, GSDME, FOXF1, STRIP2, SCN1B, STX5, CFAP99, RP11-726G1.1, GGCT, YRDC,
GADD45B, ADRB2, DRAM1, RPSAP50, INSIG1, TRMT61A, BCL2A1, CEBPB, EMD, ELL2, BAG1, TSPAN33, ZHX2, CDCA4, MRPS24, ERFE, SNN, SHFL, VAV1, NKX3-1, ELOVL7, GJA9, IL15RA, CCDC9, CTNNBL1,
PHF11, ZAN, DTX2, SETP9, TEAD4, BAMBI, METRNL, MPZL1, PBX4, CLCF1, MAPKAPK2, ZBTB42, AC010980.2, GTF2F2, SMG9, HOXD11, RELB, DNAJC25-GNG10, SLCO3A1, PML, NFKBIB, KCNN4, SLC2A6, MRGBP, CFHR3,
PPP3CC, FJX1, CCDC71L, FFAR3, TRAF1, LRRC3, TRADD, RP11-210H10__A.1, PARP12, RPLP0P2, CCL4L2, PTGES3P1, MB21D2, N4BP2L1, ANGPTL4, IL36RN, PRXL2C, RND1, TNFRSF6B, THAP3, C8orf76, ERO1B, SOCS3, NOCT, PITPNB,
DUSP21, EPO, MAD2L1BP, CKB, SLC43A3, CCNJ, RABGEF1, PTCHD3P1, YJU2, ETV3L, MARCHF9, SGPP2, TNFAIP2, PRODH2, PRPF3, KRTCAP3, BMP1, LRP12, CA13, GMEB2, R3HDM4, CTU1, CDKN2B, PFKFB3, DNAJB6,
GFPT2, UPP1, ABTB2, RILP, ATAD3B, CCRL2, LCN6, ARFRP1, SNCG, B4GALT5, PCED1A, C11orf91, DNAJC25, YBX3, EIF1, ATF7IP2, SLAMF7, UBE2E1, KISS1R, GRB10, APOL1, RP5-892F13.2, TRMT44, CD274, AANAT,
GPATCH3, SQOR, PHLDB1, LPCAT1, PBDC1, ISG20, MRPL32, KLF9, TRAF3IP2, UBE2J2, RBM7, GPAT4, HIGD2B, ZNF784, PLAUR, LIN37, CGAS, STARD5, UBE2S, GCNT4, ARMC5, ACOD1, C1orf159, SSUH2, MGAT2
